Relations of Homo sapiens NFIX in curated interaction databases, through Pathway Commons

NFIX interacts with AR (IntAct/BioGRID) [PMID 33640491]; ARID1A (IntAct/BioGRID) [PMID 35140242]; ARID1B (IntAct/BioGRID) [PMID 35140242]; ARID2 (IntAct/BioGRID) [PMID 35140242]; ARID3A (IntAct/BioGRID) [PMID 35140242]; ARID3B (IntAct/BioGRID) [PMID 35140242]; ARID4B (IntAct/BioGRID) [PMID 35140242]; ASH2L (IntAct/BioGRID) [PMID 35140242]; ATXN1 (IntAct/BioGRID) [PMID 35140242]; ATXN1L (IntAct/BioGRID) [PMID 35140242]; BAP1 (IntAct/BioGRID) [PMID 35140242]; BCL7A (IntAct/BioGRID) [PMID 35140242]; BCL7C (IntAct/BioGRID) [PMID 35140242]; BCOR (IntAct/BioGRID) [PMID 35140242]; BICRA (IntAct/BioGRID) [PMID 35140242]; BMI1 (IntAct) [PMID 34316702]; BPTF (IntAct/BioGRID) [PMID 35140242]; BRD2 (IntAct/BioGRID) [PMID 35140242]; BRD7 (IntAct/BioGRID) [PMID 35140242]; BRMS1L (IntAct/BioGRID) [PMID 35140242]; C17orf49 (IntAct/BioGRID) [PMID 35140242]; CCL8 (IntAct) [PMID 33179750]; CHI3L1 (IntAct) [PMID 21953450]; CIC (IntAct/BioGRID) [PMID 29844126, 35140242]; CREB1 (IntAct/BioGRID) [PMID 25609649].
NFIX interacts with CUX1 (IntAct/BioGRID) [PMID 35140242]; CXXC1 (IntAct/BioGRID) [PMID 35140242]; DACH1 (IntAct/BioGRID) [PMID 35140242]; DDA1 (BioGRID) [PMID 37689310]; DMAP1 (IntAct/BioGRID) [PMID 35140242]; DPF1 (IntAct/BioGRID) [PMID 35140242]; DPF2 (IntAct/BioGRID) [PMID 35140242]; DTX2 (BioGRID) [PMID 35198878]; E2F6 (IntAct/BioGRID) [PMID 35140242]; EHMT1 (IntAct/BioGRID) [PMID 35140242]; EHMT2 (IntAct/BioGRID) [PMID 35140242]; ELF1 (IntAct/BioGRID) [PMID 35140242]; ELF2 (IntAct/BioGRID) [PMID 35140242]; EMSY (IntAct/BioGRID) [PMID 35140242]; EP400 (IntAct/BioGRID) [PMID 35140242]; ESR2 (BioGRID) [PMID 29509190]; FOS (IntAct/BioGRID) [PMID 25609649]; FOXA1 (IntAct/BioGRID) [PMID 25609649]; FOXC1 (IntAct/BioGRID) [PMID 25609649, 35140242]; FOXK2 (IntAct/BioGRID) [PMID 35140242]; FOXN1 (IntAct/BioGRID) [PMID 25609649]; FOXP1 (IntAct/BioGRID) [PMID 35140242]; GABPA (IntAct/BioGRID) [PMID 35140242]; GATAD1 (IntAct/BioGRID) [PMID 35140242]; GSE1 (IntAct/BioGRID) [PMID 35140242].
NFIX interacts with GTF3C1 (IntAct/BioGRID) [PMID 35140242]; GTF3C2 (IntAct/BioGRID) [PMID 35140242]; GTF3C3 (IntAct/BioGRID) [PMID 35140242]; H4C1 (BioGRID) [PMID 30804502]; H4C11 (BioGRID) [PMID 30804502]; H4C12 (BioGRID) [PMID 30804502]; H4C13 (BioGRID) [PMID 30804502]; H4C14 (BioGRID) [PMID 30804502]; H4C15 (BioGRID) [PMID 30804502]; H4C16 (BioGRID) [PMID 30804502]; H4C2 (BioGRID) [PMID 30804502]; H4C3 (BioGRID) [PMID 30804502]; H4C4 (BioGRID) [PMID 30804502]; H4C5 (BioGRID) [PMID 30804502]; H4C6 (BioGRID) [PMID 30804502]; H4C8 (BioGRID) [PMID 30804502]; H4C9 (BioGRID) [PMID 30804502]; HDAC1 (BioGRID) [PMID 11896613]; HIVEP1 (IntAct/BioGRID) [PMID 35140242]; HNRNPH1 (BioGRID) [PMID 26760575]; HNRNPL (BioGRID) [PMID 28611215]; ING3 (IntAct/BioGRID) [PMID 35140242]; IRF2BP1 (IntAct/BioGRID) [PMID 35140242]; IRF2BP2 (IntAct/BioGRID) [PMID 35140242]; ISG15 (BioGRID) [PMID 16009940].
NFIX interacts with JMJD6 (IntAct/BioGRID) [PMID 23455924]; JUN (IntAct/BioGRID) [PMID 25609649]; KANSL2 (IntAct/BioGRID) [PMID 35140242]; KANSL3 (IntAct/BioGRID) [PMID 35140242]; KAT14 (IntAct/BioGRID) [PMID 35140242]; KAT2A (IntAct/BioGRID) [PMID 35140242]; KDM2B (IntAct/BioGRID) [PMID 35140242]; KDM6A (IntAct/BioGRID) [PMID 35140242]; KMT2A (IntAct/BioGRID) [PMID 35140242]; KMT2B (IntAct/BioGRID) [PMID 35140242]; KMT2C (IntAct/BioGRID) [PMID 35140242]; KMT2D (IntAct/BioGRID) [PMID 35140242]; L3MBTL2 (IntAct/BioGRID) [PMID 35140242]; L3MBTL3 (IntAct/BioGRID) [PMID 35140242]; LHX4 (BioGRID) [PMID 35140242]; LIN54 (IntAct/BioGRID) [PMID 35140242]; MBIP (IntAct/BioGRID) [PMID 35140242]; MCRS1 (IntAct/BioGRID) [PMID 35140242]; MGA (IntAct/BioGRID) [PMID 35140242]; MIDEAS (IntAct/BioGRID) [PMID 35140242]; MLH1 (IntAct/BioGRID) [PMID 32296183]; MORC2 (IntAct/BioGRID) [PMID 35140242]; MSANTD2 (IntAct/BioGRID) [PMID 35140242]; MYBL2 (IntAct/BioGRID) [PMID 35140242]; NCOR1 (IntAct/BioGRID) [PMID 35140242].
NFIX interacts with NCOR2 (IntAct/BioGRID) [PMID 35140242]; NFIA (IntAct/BioGRID) [PMID 35140242]; NFIB (IntAct/BioGRID/HPRD) [PMID 9099724, 26871637, 28514442, 33961781, 35140242]; NFIC (IntAct/BioGRID) [PMID 35140242]; NFRKB (IntAct/BioGRID) [PMID 35140242]; NIPBL (IntAct/BioGRID) [PMID 35140242]; NR2C1 (IntAct/BioGRID) [PMID 35140242]; NR2C2 (IntAct/BioGRID) [PMID 35140242]; PAX2 (BioGRID) [PMID 35140242]; PAX5 (BioGRID) [PMID 35140242]; PAX6 (BioGRID) [PMID 35140242]; PAX7 (BioGRID) [PMID 35140242]; PAX8 (IntAct/BioGRID) [PMID 35140242]; PAX9 (IntAct/BioGRID) [PMID 35140242]; PAXIP1 (IntAct/BioGRID) [PMID 35140242]; PBRM1 (IntAct/BioGRID) [PMID 35140242]; PCGF1 (IntAct/BioGRID) [PMID 35140242]; PDS5A (IntAct/BioGRID) [PMID 35140242]; PHF12 (IntAct/BioGRID) [PMID 35140242]; PIR (BioGRID/HPRD) [PMID 9079676]; POGZ (IntAct/BioGRID) [PMID 35140242]; POU2F1 (IntAct/BioGRID) [PMID 35140242]; PRDM1 (BioGRID) [PMID 35140242]; PRR12 (IntAct/BioGRID) [PMID 35140242]; QRICH1 (IntAct/BioGRID) [PMID 25416956, 32296183].
NFIX interacts with QSER1 (IntAct/BioGRID) [PMID 35140242]; RAD21 (IntAct/BioGRID) [PMID 35140242]; RB1 (BioGRID) [PMID 11896613]; RBBP5 (IntAct/BioGRID) [PMID 35140242]; RBPJ (IntAct/BioGRID) [PMID 25609649]; RFX1 (BioGRID/HPRD) [PMID 12624117]; RFX5 (IntAct/BioGRID) [PMID 35140242]; RFXANK (IntAct/BioGRID) [PMID 35140242]; RFXAP (IntAct/BioGRID) [PMID 35140242]; RING1 (IntAct/BioGRID) [PMID 35140242]; RLF (IntAct/BioGRID) [PMID 35140242]; RREB1 (IntAct/BioGRID) [PMID 35140242]; RYBP (IntAct/BioGRID) [PMID 35140242]; SALL1 (IntAct/BioGRID) [PMID 35140242]; SAP130 (IntAct/BioGRID) [PMID 35140242]; SATB2 (IntAct/BioGRID) [PMID 35140242]; SETD1A (IntAct/BioGRID) [PMID 35140242]; SINHCAF (IntAct/BioGRID) [PMID 35140242]; SIX4 (IntAct/BioGRID) [PMID 35140242]; SKI (BioGRID/HPRD) [PMID 9380514]; SMAD4 (IntAct/BioGRID) [PMID 25609649]; SMARCA2 (IntAct/BioGRID) [PMID 35140242]; SMARCC1 (IntAct/BioGRID) [PMID 35140242]; SMARCC2 (IntAct/BioGRID) [PMID 35140242]; SMARCD1 (IntAct/BioGRID) [PMID 35140242].
NFIX interacts with SMARCD2 (IntAct/BioGRID) [PMID 35140242]; SMARCD3 (IntAct/BioGRID) [PMID 35140242]; SMARCE1 (IntAct/BioGRID) [PMID 35140242]; SMC1A (IntAct/BioGRID) [PMID 35140242]; SMC3 (IntAct/BioGRID) [PMID 35140242]; SOX10 (BioGRID) [PMID 35140242]; SOX15 (BioGRID) [PMID 35140242]; SOX17 (BioGRID) [PMID 35140242]; SOX2 (BioGRID) [PMID 34732716, 35140242]; SOX5 (BioGRID) [PMID 35140242]; SOX6 (BioGRID) [PMID 35140242]; SOX9 (IntAct/BioGRID) [PMID 35140242]; SP7 (BioGRID) [PMID 35140242]; SPEN (IntAct/BioGRID) [PMID 35140242]; SQSTM1 (BioGRID) [PMID 30581152]; SRCAP (IntAct/BioGRID) [PMID 35140242]; SRF (IntAct) [PMID 35016035]; SSBP1 (IntAct/BioGRID) [PMID 35140242]; STAT3 (IntAct) [PMID 21953450]; TAF12 (IntAct/BioGRID) [PMID 35140242]; TAF4 (IntAct/BioGRID) [PMID 35140242]; TAF5 (IntAct/BioGRID) [PMID 35140242]; TAF6 (IntAct/BioGRID) [PMID 35140242]; TBL1X (IntAct/BioGRID) [PMID 35140242]; TBR1 (BioGRID) [PMID 35140242].
NFIX interacts with TCF7L2 (IntAct/BioGRID) [PMID 35140242]; TFAP4 (IntAct/BioGRID) [PMID 35140242]; TFDP1 (IntAct/BioGRID) [PMID 35140242]; TIPARP (BioGRID) [PMID 35439318]; TLE1 (IntAct/BioGRID) [PMID 35140242]; TLE3 (IntAct/BioGRID) [PMID 35140242, 37689310]; TLE5 (IntAct/BioGRID) [PMID 35140242]; TLK2 (IntAct) [PMID 33323470]; TLX2 (BioGRID) [PMID 35140242]; TLX3 (BioGRID) [PMID 35140242]; TNFSF18 (IntAct) [PMID 33179750]; TRIM24 (IntAct/BioGRID) [PMID 35140242]; TRIM25 (BioGRID) [PMID 29117863]; TRPS1 (IntAct/BioGRID) [PMID 35140242]; TRRAP (IntAct/BioGRID) [PMID 35140242]; VPS72 (IntAct/BioGRID) [PMID 35140242]; WIZ (IntAct/BioGRID) [PMID 35140242]; YEATS4 (IntAct/BioGRID) [PMID 35140242]; YY1 (IntAct/BioGRID) [PMID 35140242]; ZBTB10 (IntAct/BioGRID) [PMID 35140242]; ZBTB40 (IntAct/BioGRID) [PMID 35140242]; ZEB1 (IntAct/BioGRID) [PMID 35140242]; ZEB2 (IntAct/BioGRID) [PMID 35140242]; ZFHX3 (IntAct/BioGRID) [PMID 35140242]; ZFHX4 (IntAct/BioGRID) [PMID 35140242].
NFIX interacts with ZHX2 (IntAct/BioGRID) [PMID 35140242]; ZKSCAN4 (IntAct/BioGRID) [PMID 35140242]; ZMYM4 (IntAct/BioGRID) [PMID 35140242]; ZNF131 (IntAct/BioGRID) [PMID 35140242]; ZNF143 (IntAct/BioGRID) [PMID 35140242]; ZNF148 (IntAct/BioGRID) [PMID 35140242]; ZNF217 (IntAct/BioGRID) [PMID 35140242]; ZNF281 (IntAct/BioGRID) [PMID 35140242]; ZNF512 (IntAct/BioGRID) [PMID 35140242]; ZNF521 (IntAct/BioGRID) [PMID 35140242]; ZNF536 (IntAct/BioGRID) [PMID 35140242]; ZNF608 (IntAct/BioGRID) [PMID 35140242]; ZNF609 (IntAct/BioGRID) [PMID 35140242]; ZNF614 (IntAct/BioGRID) [PMID 25416956]; ZNF644 (IntAct/BioGRID) [PMID 35140242]; ZNF746 (IntAct/BioGRID) [PMID 35140242]; ZSCAN21 (IntAct/BioGRID) [PMID 35140242]; ZZZ3 (IntAct/BioGRID) [PMID 35140242].